Organism: Drosophila melanogaster
Source: Gene Ontology annotations
Aspect: biological process
Evidence codes: IBA biological aspect of ancestor; IMP mutant phenotype

Genes annotated directly (1):
- sea (scheggia): involved in, IMP PMID:19654186; IBA

GO term: mitochondrial citrate transmembrane transport
The directed movement of citrate, 2-hydroxy-1,2,3-propanetricarboxylate, into or out of a mitochondrial matrix.
Identifier: GO:0006843
Parent terms: is a citrate transport; is a mitochondrial tricarboxylic acid transmembrane transport
